Organism: Pseudomonas aeruginosa PAO1
Source: Gene Ontology annotations
Aspect: biological process
Evidence codes: IBA biological aspect of ancestor

Genes annotated directly (2):
- PA0732 (hypothetical protein): involved in, IBA
- PA2854 (hypothetical protein): involved in, IBA

GO term: peptidoglycan-protein cross-linking
The process of covalently linking peptidoglycan (murein) to proteins.
Identifier: GO:0018104
Parent terms: is a peptidoglycan biosynthetic process
